# MPT_INCREASED_BLASTOMA_INCIDENCE

Organism: Mus musculus
Source: MSigDB 2026.2.Mm, tumour phenotype ontology

higher than normal incidence of a fast growing and invasive tumor composed chiefly or entirely of immature undifferentiated cells that have embryonic characteristics resembling the primordium of the organ in which the tumor arose

Members (8):
Trim37, Cxcr6, Rad50, Trp53, Smarcb1, Ptch1, Htatip2, Lig4

Exact source: MP:0008021
